Vascular Injuries
Homo sapiens, miEAA, HMDD precursor

microRNAs (8):
- hsa-mir-21
- hsa-mir-147a
- hsa-mir-222
- hsa-mir-137
- hsa-mir-126
- hsa-mir-145
- hsa-mir-27a
- hsa-mir-100
